Regulator (lncRNA or gene): HOTAIR (HOX transcript antisense RNA) (part 1 of 2)
Species: Homo sapiens
Database: LncTarD

Positively regulated targets (97):
- BECN1 (beclin 1): Endometrial cancer, chemoresistance(+);cell autophagy(-); PMID 28721581
- DNMT1 (DNA methyltransferase 1): Osteosarcoma, chemosensitivity(+);cell viability(+);apoptosis process(-); Prostate cancer, interact with protein, cell growth(+); Chondrosarcoma, interact with protein, cell growth(+); Hepatocellular carcinoma, cell proliferation(+);cell growth(+);tumorigenesis(+); PMID 28730284, 29221985, 28182000, 30195653
- CCL2 (C-C motif chemokine ligand 2): Hepatocellular carcinoma, cell proliferation(+); PMID 33133086
- DNMT3A (DNA methyltransferase 3 alpha): Acute myeloid leukemia, ceRNA(miR-193a), oncogenic role(+);prognosis(-); Hepatocellular carcinoma, cell proliferation(+);cell growth(+);tumorigenesis(+); PMID 25979172, 27748863, 30195653
- PDPK1 (3-phosphoinositide dependent protein kinase 1): Lung cancer, ceRNA(miR-214-3p), cell growth(+); PMID 31475459
- LRRK2 (leucine rich repeat kinase 2): Parkinson's disease, tumorigenesis(+); PMID 28445933
- PTBP1 (polypyrimidine tract binding protein 1): Silicosis, ceRNA(miR-326), cell autophagy(+); PMID 31642316
- VEGFA (vascular endothelial growth factor A): Hepatocellular carcinoma, cell proliferation(+); Nasopharynx carcinoma, angiogenesis(+); Cervical cancer, cell motility(+);cell metastasis(+); Gastric cancer, chemoresistance(+);PI3K/AKT/MRP0 signaling pathway(+); Cervical cancer, expression regulation, cell invasion(+); PMID 22289527, 26717040, 25405331, 27900563, 32154165
- SIRT1 (sirtuin 1): Ovarian cancer, ceRNA(miR-138-5p), chemoresistance(+); PMID 32349783
- BRCA1 (BRCA1 DNA repair associated): Ovarian cancer, cell proliferation(+);cell cycle(-);apoptosis process(-); PMID 25796453
- MAPK1 (mitogen-activated protein kinase 1): Cervical cancer, ceRNA(miR-23b), cell proliferation(+);cell metastasis(+); Ovarian cancer, interact with protein, cell proliferation(+);cell migration(+);cell invasion(+); Cervical cancer, cell proliferation(+);cell migration(+);cell invasion(+); PMID 29335299, 26117268, 32864005, 32154165
- MMP3 (matrix metallopeptidase 3): Gastric cancer, epithelial to mesenchymal transition(+);cell invasion(+); Epithelial ovarian cancer, cell metastasis(+);prognosis(-); PMID 23847441, 24662839
- HOXC6 (homeobox C6): Gastric cancer, cell migration(+); PMID 31900716
- HLA-G (major histocompatibility complex, class I, G): Cervical cancer, ceRNA(miR-148a), oncogenic role(+); Gastric cancer, ceRNA(miR-152), immune evasion(+); PMID 27574106, 26187665
- ATG3 (autophagy related 3): Oral squamous cell carcinoma, chemosensitivity(-);cell autophagy(+);apoptosis process(-); PMID 30053324
- LAMB3 (laminin subunit beta 3): Breast cancer, histone modification, cell invasion(-);cell metastasis(-); PMID 20393566
- SLC2A1 (solute carrier family 2 member 1): Hepatocellular carcinoma, protein stability, glucose metabolic process(+);mTOR signaling pathway(+); PMID 28731193
- RPS6KB1 (ribosomal protein S6 kinase B1): Cervical cancer, cell viability(+);apoptosis process(-);cell growth(+); PMID 26523512
- VIM (vimentin): Colon cancer, epithelial to mesenchymal transition(+); Epithelial ovarian cancer, cell metastasis(+);prognosis(-); PMID 24840737, 24662839
- MRTFA (myocardin related transcription factor A): Cervical cancer, cell migration(+);cell invasion(+); PMID 29391067
- NOTCH3 (notch receptor 3): Pancreatic cancer, ceRNA(miR-613), cell growth(+); PMID 28415631
- ABCC1 (ATP binding cassette subfamily C member 1 (ABCC1 blood group)): Chronic myeloid leukemia, chemoresistance(+);PI3K/AKT signaling pathway(+); PMID 27875938
- FUT6 (fucosyltransferase 6): Colorectal cancer, ceRNA(miR-326), cell proliferation(+);cell migration(+);cell invasion(+);cell growth(+); PMID 30742932
- KDM1A (lysine demethylase 1A): Breast cancer, interact with protein, cell growth(+); Acute myeloid leukemia, prognosis(-); Glioblastoma, interact with protein, cell proliferation(+);cell invasion(+); PMID 26719542, 27748863, 27277755
- PTK2B (protein tyrosine kinase 2 beta): Small cell lung cancer, cell proliferation(+);cell invasion(-); PMID 24591352
- STC2 (stanniocalcin 2): Head and neck squamous cell carcinoma, ceRNA(miR-206), cell proliferation(+);cell migration(+);cell invasion(+);PI3K/AKT signaling pathway(+);tumor growth(+); PMID 31297902
- CCNJ (cyclin J): Urinary bladder cancer, cell migration(+);cell invasion(+);cell proliferation(+);mitosis progression(+); PMID 26469956
- USF1 (upstream transcription factor 1): Malignant glioma, ceRNA(miR-148b-3p), cell proliferation(+);cell migration(+);cell invasion(+);cell cycle(+); PMID 32978667
- KIT (KIT proto-oncogene, receptor tyrosine kinase): Acute myeloid leukemia, ceRNA(miR-193a), oncogenic role(+); PMID 25979172
- KDM6B (lysine demethylase 6B): Renal cell carcinoma, cell metastasis(+); PMID 28177890
- miR-125a-5p: Colon cancer, apoptosis process(-); PMID 26962687
- AKT1 (AKT serine/threonine kinase 1): Cardiomyopathy, phosphorylation, PI3K/AKT signaling pathway(+);cell viability(+); PMID 30542437
- SMAD7 (SMAD family member 7): Osteonecrosis, cell differentiation(-);cell proliferation(-); PMID 28207735
- SKA2 (spindle and kinetochore associated complex subunit 2): Malignant glioma, ceRNA(miR-141), cell proliferation(+);cell migration(+);cell invasion(+); PMID 32978667
- HMGB1 (high mobility group box 1): Prostate cancer, ceRNA(miR-22), cell proliferation(+);cell metastasis(+);angiogenesis(+); PMID 31916466
- ERBB2 (erb-b2 receptor tyrosine kinase 2): Gastric cancer, ceRNA(miR-331-3p), prognosis(-);cancer progression(+); PMID 24775712
- glutaminase: Malignant glioma, ceRNA(miR-126-5p), cell invasion(+);chemoresistance(+);angiogenesis(+); PMID 32978667
- DACH1 (dachshund family transcription factor 1): Non-small cell lung cancer, ceRNA(miR-217), cell proliferation(+);cell migration(+);cell invasion(+); PMID 30720199
- FASN (fatty acid synthase): Nasopharynx carcinoma, tumorigenesis(+); PMID 29228426
- CCND2 (cyclin D2): Ovarian cancer, ceRNA(miR-206), cell proliferation(+);cell cycle(+);cell migration(+);cell invasion(+); PMID 30205383
- FOXM1 (forkhead box M1): Her2-receptor positive breast cancer, prognosis(-); PMID 27378691
- ABCB1 (ATP binding cassette subfamily B member 1): Endometrial cancer, chemoresistance(+);cell autophagy(-); Hepatocellular carcinoma, chemoresistance(+); PMID 28721581, 29250186
- ABL2 (ABL proto-oncogene 2, non-receptor tyrosine kinase): Breast cancer, histone modification, cell invasion(-);cell metastasis(-); PMID 20393566
- BCL2L2 (BCL2 like 2): Breast cancer, ceRNA(miR-206), cell proliferation(+); PMID 29222472
- DHX33 (DEAH-box helicase 33): Hepatocellular carcinoma, ceRNA(miR-526b-3p), cell proliferation(+);cell invasion(+);cell migration(+);apoptosis process(-);cell growth(+); PMID 33843021
- TUBGCP5 (tubulin gamma complex component 5): Gastric cancer, ceRNA(miR-217), cell proliferation(+);cell migration(+);cell invasion(+);apoptosis process(-);epithelial to mesenchymal transition(+);cell growth(+);cell metastasis(+); PMID 30557546
- Cyclin D1: Gastric cancer, ceRNA(miR-454-3p), cell proliferation(-);apoptosis process(+); PMID 30810117
- DNMT3B (DNA methyltransferase 3 beta): Acute myeloid leukemia, prognosis(-); Hepatocellular carcinoma, cell proliferation(+);cell growth(+);tumorigenesis(+); Acute myeloid leukemia, apoptosis process(-);cell proliferation(+); PMID 27748863, 30195653, 31168296
- PHOX2A (paired like homeobox 2A): Lung cancer, cell proliferation(+);cell migration(+); PMID 27186394
- MDM2 (MDM2 proto-oncogene): Acute myeloid leukemia, ceRNA(miR-193a), oncogenic role(+); PMID 25979172
- YY1 (YY1 transcription factor): Medulloblastoma, ceRNA(miR-1/miR-206), cell proliferation(+);cell growth(+);cell migration(+);cell invasion(+);apoptosis process(-);epithelial to mesenchymal transition(-); PMID 31986414
- MMP1 (matrix metallopeptidase 1): Gastric cancer, epithelial to mesenchymal transition(+);cell invasion(+); PMID 23847441
- SOX2 (SRY-box transcription factor 2): Breast cancer, ceRNA(miR-34a), self-renewal(+);cell proliferation(+);cell invasion(+); PMID 28122024, 25512558
- UBXN1 (UBX domain protein 1): Glioma, DNA methylation, NF-kB signaling pathway(+);immune evasion(+); PMID 34887871
- SNAI1 (snail family transcriptional repressor 1): Epithelial ovarian cancer, cell invasion(+);tumorigenesis(+);cell metastasis(+);prognosis(-); Renal cell carcinoma, cell metastasis(+); Breast cancer, histone modification, cell invasion(-);cell metastasis(-); Esophagus squamous cell carcinoma, tumorigenesis(+);cell metastasis(+); Hepatocellular carcinoma, interact with protein, epithelial to mesenchymal transition(+); PMID 30014633, 24662839, 28177890, 20393566, 28260072, 27452518, 29685978
- ELAVL1 (ELAV like RNA binding protein 1): Head and neck squamous cell carcinoma, ceRNA, cancer progression(+);cell metastasis(+); PMID 27941336, 25112469
- MET (MET proto-oncogene, receptor tyrosine kinase): Retinoblastoma, ceRNA(miR-613), epithelial to mesenchymal transition(+); PMID 30030888
- CCNE1 (cyclin E1): Retinoblastoma, cell proliferation(+);Notch signaling pathway(+); Ovarian cancer, cell proliferation(+);cell cycle(-);apoptosis process(-); PMID 27966488, 25796453
- RAB22A (RAB22A, member RAS oncogene family): Ovarian cancer, ceRNA(miR-124), cancer progression(+); PMID 27484896
- HOXC8 (homeobox C8): Oesophageal cancer, ceRNA(miR-204), cell migration(+);cell invasion(+);cell proliferation(+);apoptosis process(-); PMID 31389660
- VOPP1 (VOPP1 WW domain binding protein): Colorectal cancer, NF-kB signaling pathway(+);chemoresistance(+); PMID 28918035
- ANGPT2 (angiopoietin 2): Nasopharynx carcinoma, angiogenesis(+); PMID 26717040
- MIR217 (microRNA 217): Gastric cancer, ceRNA(miR-217), epithelial to mesenchymal transition(+);colony formation(+);cell invasion(+); PMID 32937635
- NOTCH1 (notch receptor 1): Renal fibrosis, ceRNA(miR-124), cell migration(+); Intervertebral disc degeneration, ceRNA(miR-34a-5p), apoptosis process(-); PMID 30714138, 31376409
- ZEB1 (zinc finger E-box binding homeobox 1): Hepatocellular carcinoma, ceRNA(miR-23b-3p), epithelial to mesenchymal transition(+);cell invasion(+);cell migration(+); Osteosarcoma, ceRNA(miR-217), cell proliferation(+);cell invasion(+);cell migration(+);apoptosis process(-); Esophagus squamous cell carcinoma, ceRNA(miR-130a-5p), cell invasion(+);; PMID 29778425, 30367466, 31207321
- HIF1A (hypoxia inducible factor 1 subunit alpha): Cervical cancer, radioresistance(+); Renal cell carcinoma, ceRNA(miR-217), epithelial to mesenchymal transition(+);cell proliferation(+);cell migration(+);apoptosis process(-); Hepatocellular carcinoma, ceRNA(miR-130a-3p), cancer progression(+); PMID 30355300, 28492542, 32062551
- ADAM10 (ADAM metallopeptidase domain 10): Osteoarthritis, ceRNA(miR-222-3p), apoptosis process(+);inflammatory response(+); PMID 34192661
- CCNG1 (cyclin G1): Hepatocellular carcinoma, cell proliferation(+);cell cycle(+); PMID 30195653
- FGFR1 (fibroblast growth factor receptor 1): Prostate cancer, ceRNA(miR-520b), cell migration(+);cell invasion(+); PMID 31028291
- ATG7 (autophagy related 7): Oral squamous cell carcinoma, chemosensitivity(-);cell autophagy(+);apoptosis process(-); PMID 30053324
- RUNX2 (RUNX family transcription factor 2): Osteonecrosis, interact with mRNA, cell proliferation(-);cell differentiation(-); PMID 32714991
- LAMC2 (laminin subunit gamma 2): Breast cancer, histone modification, cell invasion(-);cell metastasis(-); PMID 20393566
- PIK3R3 (phosphoinositide-3-kinase regulatory subunit 3): Ovarian cancer, cell proliferation(+);cell migration(+);cell invasion(+); PMID 26826873
- ADAMTS5 (ADAM metallopeptidase with thrombospondin type 1 motif 5): Osteoarthritis, tumorigenesis(+); PMID 29441864
- NNMT (nicotinamide N-methyltransferase): Osteoporosis, ceRNA(miR-378g), cell differentiation(+); PMID 34895051
- STAT3 (signal transducer and activator of transcription 3): Hepatocellular carcinoma, cell proliferation(+);cell cycle(+);chemoresistance(+); Gastric cancer, ceRNA(miR-454-3p), cell proliferation(-);apoptosis process(+); PMID 28791413, 29250186, 30810117
- HK2 (hexokinase 2): Esophagus squamous cell carcinoma, ceRNA(miR-125;miR-143), glucose metabolic process(+); Glioblastoma, ceRNA(miR-125), cell proliferation(+);chemoresistance(-);cell growth(+);apoptosis process(-); PMID 29156804, 32279420
- IGF2 (insulin like growth factor 2): Pancreatic cancer, cell proliferation(+); PMID 27895308
- CXCR4 (C-X-C motif chemokine receptor 4): Gastric cancer, ceRNA(miR-126), cell proliferation(+);cell metastasis(+);RhoA signaling pathway(+); PMID 31517442
- TNFSF14 (TNF superfamily member 14): Silicosis, ceRNA(miR-326), inflammatory response(-); PMID 31642316
- FOXR2 (forkhead box R2): Prostate cancer, ceRNA(miR-152), cell proliferation(+);apoptosis process(-); PMID 31269585
- FGF1 (fibroblast growth factor 1): Malignant glioma, ceRNA(miR-326), tumor malignant transformation(+); Malignant glioma, ceRNA(miR-326), cell proliferation(+);cell migration(+);cell invasion(+);apoptosis process(-);cell cycle(+); PMID 26183397, 32978667
- ABCB4 (ATP binding cassette subfamily B member 4): Endometrial cancer, chemoresistance(+);cell autophagy(-); PMID 28721581
- SUZ12 (SUZ12 polycomb repressive complex 2 subunit): Breast cancer, interact with protein, cell invasion(-);cell metastasis(-); Colorectal cancer, cell metastasis(+); Liver fibrosis, interact with protein, fibrotic(+); PMID 20393566, 21862635, 27979710
- SNAI2 (snail family transcriptional repressor 2): Esophageal cancer, ceRNA(miR-148a), epithelial to mesenchymal transition(+); PMID 28441714, 30223861
- PIK3R2 (phosphoinositide-3-kinase regulatory subunit 2): Gastric cancer, chemoresistance(+);PI3K/AKT/MRP1 signaling pathway(+); PMID 27900563
- MAP1LC3B (microtubule associated protein 1 light chain 3 beta): Oral squamous cell carcinoma, chemosensitivity(-);cell autophagy(+);apoptosis process(+); PMID 30053324
- RAB3IP (RAB3A interacting protein): Parkinson's disease, ceRNA(miR-126-5p), cell proliferation(-);apoptosis process(+); PMID 30738012
- EGFR (epidermal growth factor receptor): Colorectal cancer, cell proliferation(+); PMID 28364379
- WT1 (WT1 transcription factor): Acute myeloid leukemia, ceRNA(miR-20a-5p), cell proliferation(-);cell migration(-);cell cycle(-);chemoresistance(+); PMID 34282279
- PTGS2 (prostaglandin-endoperoxide synthase 2): Nasopharynx carcinoma, ceRNA(miR-101), cell invasion(+);cell migration(+); Nasopharynx carcinoma, ceRNA(miR-101), cell migration(+);cell invasion(+); PMID 31943306, 30314699
- EZH2 (enhancer of zeste 2 polycomb repressive complex 2 subunit): Lung cancer, interact with protein, chemosensitivity(+); Urinary bladder cancer, cancer progression(+); Laryngeal squamous cell carcinoma, interact with protein, chemoresistance(-);cell proliferation(+); Glioblastoma, interact with protein, cell cycle(+);cell proliferation(+);cell invasion(+); Breast cancer, interact with protein, cell proliferation(-);cell invasion(-);cell metastasis(-);chemoresistance(+); Colorectal cancer, interact with protein, NF-kB signaling pathway(+);chemoresistance(+);cell metastasis(+); Gastric cancer, interact with protein, chemoresistance(+);PI3K/AKT signaling pathway(+);WNT/beta-catenin signaling pathway(+);epithelial to mesenchymal transition(+);cell migration(+);cell invasion(+; Liver fibrosis, interact with protein, fibrotic(+); Prostate cancer, interact with protein, cell proliferation(+);cell migration(+);cell invasion(+);apoptosis process(-); Ovarian cancer, interact with protein, chemoresistance(+); Oral squamous cell carcinoma, interact with protein, cell invasion(+);cell metastasis(+); Acute myeloid leukemia, prognosis(-); Hepatocellular carcinoma, interact with protein, epithelial to mesenchymal transition(+); Chondrosarcoma, interact with protein, cell growth(+); Pancreatic ductal adenocarcinoma, interact with protein, cell growth(+); Pancreatic cancer, interact with protein, chemoresistance(+); Ovarian cancer, ceRNA(miR-138-5p), chemoresistance(+); Colorectal cancer, interact with protein, cell proliferation(+);tumorigenesis(+); PMID 30223276, 28671703, 27542077, 25428914, 27277755, 20393566, 28420874, 30048163, 28918035, 21862635, 29080815, 26136075 and 13 more
- ST8SIA4 (ST8 alpha-N-acetyl-neuraminide alpha-2,8-sialyltransferase 4): Renal cell carcinoma, ceRNA(miR-124), cell proliferation(+);cell metastasis(+); PMID 30105850
- BBC3 (BCL2 binding component 3): Osteoarthritis, ceRNA(miR-221), apoptosis process(+); PMID 34874225
- NTM (neurotrimin): Small cell lung cancer, cell proliferation(+);cell invasion(-); PMID 24591352
- MMP2 (matrix metallopeptidase 2): Recurrent miscarriage, cell invasion(+); Osteosarcoma, cell proliferation(+);cell invasion(+); PMID 28750739, 25728753
- CD274 (CD274 molecule): Glioma, cytotoxicity(-); PMID 34887871

Negatively regulated targets (93):
- AJAP1 (adherens junctions associated protein 1): Cervical cancer, DNA methylation, WNT/beta-catenin signaling pathway(+); PMID 31820855
- ASPM (assembly factor for spindle microtubules): Malignant glioma, histone modification, cell proliferation(+);cell migration(+);cell invasion(+);apoptosis process(-);epithelial to mesenchymal transition(+); PMID 32978667
- ASTN1 (astrotactin 1): Small cell lung cancer, cell proliferation(+);cell invasion(-); PMID 24591352
- BAX (BCL2 associated X, apoptosis regulator): Head and neck squamous cell carcinoma, apoptosis process(-); Glioblastoma, cell proliferation(+);apoptosis process(-); PMID 26592246, 32176624
- CASP2 (caspase 2): Colon cancer, apoptosis process(-); PMID 26962687
- CASP9 (caspase 9): Ovarian cancer, cell proliferation(+);cell cycle(-);apoptosis process(-); PMID 25796453
- CCNA1 (cyclin A1): Breast cancer, histone modification, cell growth(+); PMID 26719542
- CCNA2 (cyclin A2): Breast cancer, histone modification, cell growth(+); PMID 26719542
- CDC6 (cell division cycle 6): Malignant glioma, histone modification, cell proliferation(+);cell migration(+);cell invasion(+);apoptosis process(-);epithelial to mesenchymal transition(+); PMID 32978667
- CDK2 (cyclin dependent kinase 2): Malignant glioma, histone modification, cell proliferation(+);cell migration(+);cell invasion(+);apoptosis process(-);epithelial to mesenchymal transition(+); PMID 32978667
- CDK4 (cyclin dependent kinase 4): Malignant glioma, histone modification, cell proliferation(+);cell migration(+);cell invasion(+);apoptosis process(-);epithelial to mesenchymal transition(+); PMID 32978667
